Organism: Mus musculus
Source: miEAA, GO Annotations indirect mature

microRNAs (10):
- mmu-let-7b-5p
- mmu-miR-153-3p
- mmu-miR-15a-5p
- mmu-miR-181a-5p
- mmu-miR-297a-5p
- mmu-miR-301b-3p
- mmu-miR-34b-5p
- mmu-miR-362-5p
- mmu-miR-425-5p
- mmu-miR-7b-5p

microRNA set: voltage-gated monoatomic ion channel activity involved in regulation of postsynaptic membrane potential (GO:1905030)
